Dendritic cell, Kidney
Mus musculus, CellMarker 2.0

Cell Ontology: CL:0000451
Papers: Representation and relative abundance of cell-type selective markers in whole-kidney RNA-Seq data. Kidney international 2019 (PMID 30826016) | Kidney Single-Cell Atlas Reveals Myeloid Heterogeneity in Progression and Regression of Kidney Disease. Journal of the American Society of Nephrology : JASN 2020 (PMID 32978267)
Tissue: Kidney
Condition: normal

Marker genes (17):
- Adgre1 (adhesion G protein-coupled receptor E1): experiment (PMID 30826016)
- Ccl17 (C-C motif chemokine ligand 17): experiment (PMID 30826016)
- Cd14 (CD14 antigen): experiment (PMID 30826016)
- Cd207 (CD207 antigen): experiment (PMID 30826016)
- Cd209a (CD209a antigen): reported as CD209; experiment (PMID 30826016, 32978267)
- Cd8a (CD8 subunit alpha): experiment (PMID 30826016)
- Cx3cr1 (C-X3-C motif chemokine receptor 1): experiment (PMID 30826016)
- H2-Ab1 (histocompatibility 2, class II antigen A, beta 1): experiment (PMID 30826016)
- H2-Eb1 (histocompatibility 2, class II antigen E beta): experiment (PMID 30826016)
- Irf8 (interferon regulatory factor 8): experiment (PMID 32978267)
- Itgae (integrin alpha E, epithelial-associated): experiment (PMID 30826016)
- Itgam (integrin alpha M): experiment (PMID 30826016)
- Itgax (integrin alpha X): experiment (PMID 32978267)
- Ly75 (lymphocyte antigen 75): experiment (PMID 30826016)
- Pdcd1lg2 (programmed cell death 1 ligand 2): experiment (PMID 30826016)
- Ptprc (protein tyrosine phosphatase receptor type C): experiment (PMID 30826016)
- Sirpa (signal-regulatory protein alpha): experiment (PMID 30826016)
